Organism: Homo sapiens
Source: Harmonizome dataset DisGeNET Gene-Disease Associations
Set type: disease
Association: gene-disease associations curated from genetic association studies
Measurement: genetic association by data aggregation from genome-wide association and other genetic association studies

Genes (39):
- JAG1 (jagged canonical Notch ligand 1)
- UBE2A (ubiquitin conjugating enzyme E2 A)
- MITF (melanocyte inducing transcription factor)
- B3GLCT (beta 3-glucosyltransferase)
- GPC4 (glypican 4)
- GSC (goosecoid homeobox)
- TBX1 (T-box transcription factor 1)
- NKX2-5 (NK2 homeobox 5)
- TFAP2A (transcription factor AP-2 alpha)
- LETM1 (leucine zipper and EF-hand containing transmembrane protein 1)
- CPLX1 (complexin 1)
- KCNJ2 (potassium inwardly rectifying channel subfamily J member 2)
- GATA6 (GATA binding protein 6)
- NSD2 (nuclear receptor binding SET domain protein 2)
- EIF2AK3 (eukaryotic translation initiation factor 2 alpha kinase 3)
- SPECC1L (sperm antigen with calponin homology and coiled-coil domains 1 like)
- NKX2-6 (NK2 homeobox 6)
- KMT2D (lysine methyltransferase 2D)
- ANK1 (ankyrin 1)
- ZFPM2 (zinc finger protein, FOG family member 2)
- FGFRL1 (fibroblast growth factor receptor like 1)
- GJA5 (gap junction protein alpha 5)
- GATA5 (GATA binding protein 5)
- KAT6A (lysine acetyltransferase 6A)
- CTBP1 (C-terminal binding protein 1)
- SALL1 (spalt like transcription factor 1)
- EYA1 (EYA transcriptional coactivator and phosphatase 1)
- CITED2 (Cbp/p300 interacting transactivator with ED-rich tail 2)
- KDM6A (lysine demethylase 6A)
- AUTS2 (activator of transcription and developmental regulator AUTS2)
- RERE (arginine-glutamic acid dipeptide repeats)
- XYLT2 (xylosyltransferase 2)
- GATA4 (GATA binding protein 4)
- PAX1 (paired box 1)
- STAG2 (STAG2 cohesin complex component)
- GDF1 (growth differentiation factor 1)
- GPC3 (glypican 3)
- SIX1 (SIX homeobox 1)
- RAB23 (RAB23, member RAS oncogene family)

Gene list: Preauricular Dimple
Link: https://www.disgenet.org/browser/0/1/0/C0266610
